Organism: Homo sapiens
Source: Orphanet rare diseases and associated genes

Associated genes (2):
- VPS41 (VPS41 subunit of HOPS complex): disease-causing germline mutation(s), PMID:33764426
- VPS13D (vacuolar protein sorting 13 homolog D): disease-causing germline mutation(s), PMID:29604224

Disease: Autosomal recessive cerebellar ataxia-movement disorder syndrome
A rare hereditary ataxia characterized by a progressive cerebellar ataxia associated with disruption of visual fixation by saccadic intrusions (overshooting horizontal saccades with macrosaccadic oscillations and increased velocity of larger saccades). It presents with progressive gait, trunk and limb ataxia with pyramidal tract signs (increased tendon reflexes and Babinski sign), myoclonic jerks, fasciculations, cerebellar dysarthria, sensorimotor axonal neuropathy with impaired joint position, vibration, temperature, pain sensations, pes cavus, and saccadic intrusions with characteristic overshooting horizontal saccades, macrosaccadic oscillations, and increased velocity of larger saccades, without other eye movement disturbances.
Identifier: ORPHA:95434
Parent terms: is a Autosomal recessive syndromic cerebellar ataxia
